Organism: Homo sapiens
Source: Alliance of Genome Resources disease annotations
Evidence codes: IAGP association of genotype and phenotype; IEA electronic annotation

Associated genes (1):
- GBA1 (glucosylceramidase beta 1): implicated, IAGP | implicated via orthology, IEA based on gba1 (Dre)

Disease: Gaucher's disease type IIIC
A Gaucher's disease type III characterized by additional presence of cardiovascular calcifications that has material basis in homozygosity for an asp409-to-his (D409H) mutation in the GBA1 gene on chromosome 1q22.
Identifier: DOID:0112250
Synonyms: cardiovascular Gaucher disease; Gaucher disease-ophthalmoplegia-cardiovascular calcification syndrome; Gaucher disease type 3C; Gaucher disease type IIIc; Gaucher-like disease; GD3C
Parent terms: is a Gaucher's disease type III
